# corneal epithelial cell

Organism: Homo sapiens
Source: Harmonizome dataset TISSUES Text-mining Tissue Protein Expression Evidence Scores
Set type: tissue
Association: protein-tissue associations from automated text-mining of biomedical literature
Measurement: association by text-mining

Genes (351):
RNGTT, KRT3, KRT12, TJP1, FN1, COL8A2, ALDH3A1, LACRT, FGF2, SLC4A11, FGF1, ABCG2, PAX6, GJA1, FGF7, OCLN, MUC16, CDH2, TGFB1, TGFB2, MMP9, TGFBI, PLK3, VCL, HBEGF,
DNAH8, VDAC3, E2F2, PXN, IL1A, COL8A1, ANXA5, VSX1, PRIMPOL, SLC4A4, TLR5, IL1B, TLR2, IVL, EGFR, TMSB4X, CDKN1B, IL6, CLCN3, CASP3, TLR4, BCL7C, CAMP, COL7A1, CDH1,
SPRR4, LOXHD1, KERA, TLR3, TNF, LUM, ELAVL3, MMP1, CTCF, DEFB4A, AQP5, CYYR1, NID1, RCE1, TM9SF1, LY96, TMEM74, EFS, IGF1, KLF6, MMP2, LAMA3, KCNC3, JUN, ARHGEF19,
AKT1, SPRR1B, ATP1A4, CAPN14, PLCG1, TAC1, NGF, CYP4B1, CD44, TJP2, TACSTD2, PGLYRP2, GLB1, ALS2CL, PNISR, WSB2, PNN, PLG, SLC37A2, KLF16, CHST6, KRT4, FTL, B4GALT4, CDK4,
INS, ZMIZ2, KRT14, FTH1, TLR9, GJB5, PDGFB, CFTR, ATP1A1, FOXJ3, DSP, SEBOX, CXCL8, B3GNT7, MYD88, RNASE7, MUC4, TF, CLDN1, SPG7, ZEB1, TENT5D, ITGB1, RDH16, MPHOSPH9,
GPC4, SLC5A6, SERPINH1, MUC1, MMP3, CAT, MYLK3, HCK, KRT15, NFKBIA, ALB, CDC42, SFN, PLAU, LGALS7B, KRT1, AZU1, SMAD2, SMAD7, CDKN1C, TRPV1, GPSM2, TP53, SEMA3A, AQP3,
TGM2, DYNLT4, HAS3, SOD2, LAMB2, UST, WNT7A, SRCIN1, TACR1, CLDN7, FLT1, LGALS3, CLCN4, TLR1, MARVELD3, IFITM2, VDAC2, DUSP6, BLTP1, ITGB4, TNC, SMAD5-AS1, KLF12, LOX, ADCY10,
CCL20, SFTPD, COL1A2, DNTT, HPSE, SRSF4, ARHGEF11, P2RY2, KEAP1, TNFAIP6, RPLP2, PEAR1, ICAM1, TLR10, PCNA, KCNC4, AK2, EREG, TGFB3, MAPK8, VEGFA, CDKN1A, SLC7A3, SLC25A16, TRPC4,
CDKN2A, SRRM2, CASP8, AQP1, ITGA3, RNF123, SLC12A1, TLR7, P4HB, MIF, ADSL, ITGA6, CCND1, ZNF699, CUL3, TRPV3, MFGE8, LTF, SEPTIN8, CD46, NES, PTPN1, CXCL10, IRF3, SLC16A3,
APLP2, CLDN2, C3orf18, WIPI1, DHRS4, PARP1, MT1B, CASP9, S100A4, NLRC5, ROCK1, DPT, BCL2, H2AX, TNFRSF1A, LGALS7, ARHGEF1, TP63, RSPO1, CD55, MIR184, SLC7A2, KDR, TSPO, LORICRIN,
FOXC1, NOTCH1, PITX2, EPHA2, RAC3, LGR5, NOD2, RAC1, KLF13, LDHB, DCN, SPRR1A, IDO1, MGST2, CTSA, MAPK14, LPAR3, MUC5B, HMGN1, NLRP10, ESRP1, TRPV4, CXCL6, PHKA2, SRC,
ABCB1, ACP2, CRYGS, CDK5, COL4A3, SP1, IL1RN, ZC3HC1, SMAD3, CCL2, CCL5, CCDC27, KLF3, NLRP7, CLDN10, EFNA1, ADAM17, SIGLEC10, MAPK9, IL33, HMOX1, MMP14, HEYL, ROCK2, TERT,
SLC23A2, ALOX12, TIMP1, STAT3, P2RY6, POPDC1, SRRM1, DRAM1, EIF2AK3, KLF8, KLF7, ITGB8, FOXE3, COL13A1, NLRX1, AKR1B1, COL18A1, CDK13, CLDN14, CCL11, ACTB, LRAT, FUT3, PRG1, IER3,
PPT2, IGF1R, PLAT, UPK1B, ENO1, SLC16A7, DAAM1, MMP10, EDNRA, SLC16A8, ACTG1, TGFBR1, PGLYRP3, FLG, KNG1, CXCL5, POMP, GZMM, TOB1, CERT1, VIP, CALM3, CALM2, LDLRAD4, CALM1,
FGF13
